Organism: Homo sapiens
Source: Harmonizome dataset GeneRIF Biological Term Annotations
Set type: biological term
Association: gene-biological term associations from literature-supported statements describing functions of genes
Measurement: association by literature curation

Genes (13):
COL1A2 TP53 TP73 CDKN2A RASSF1 FGFR4 MTOR CHGB PTEN RB1 ATRX CHGA BRCA2

Gene list: pnet
